Phenotype: small pituitary gland
Species: Mus musculus
Database: Mouse Genome Informatics, Mammalian Phenotype annotations of single-gene genotypes
Description: reduced size of the pituitary gland, the compound gland suspended from the base of the hypothalamus
Identifier: MP:0005361
Synonyms: decreased pituitary gland size; reduced pituitary gland size
Parent terms: is a abnormal pituitary gland size
Child terms with annotated genes: pituitary gland hypoplasia (8); decreased pituitary gland weight (4)

Genes whose perturbation gives this phenotype (15):
- Bbs5 (Bardet-Biedl syndrome 5): Bbs5<tm1a(EUCOMM)Wtsi>/Bbs5<tm1a(EUCOMM)Wtsi> PMID:33560420
- Ddr2 (discoidin domain receptor family, member 2): Ddr2<slie>/Ddr2<slie> PMID:18483174
- Gh (growth hormone): Gh<Sma1>/Gh<Sma1> PMID:14726450; Gh<Sma1>/Gh<+> PMID:14726450
- Ghrhr (growth hormone releasing hormone receptor): Ghrhr<lit>/Ghrhr<lit> PMID:1270792
- Gsx1 (GS homeobox 1): Gsx1<tm1Ssp>/Gsx1<tm1Ssp> PMID:8631293
- Hmx2 (H6 homeobox 2): Hmx3/Hmx2<tm3Tlu>/Hmx3/Hmx2<tm3Tlu> PMID:15363417
- Hmx3 (H6 homeobox 3): Hmx3/Hmx2<tm3Tlu>/Hmx3/Hmx2<tm3Tlu> PMID:15363417
- Insm1 (insulinoma-associated 1): Insm1<tm1Cbm>/Insm1<tm1Cbm> PMID:24227653
- Irs2 (insulin receptor substrate 2): Irs2<tm1Mfw>/Irs2<tm1Mfw> PMID:11014193
- Mark2 (MAP/microtubule affinity regulating kinase 2): Mark2<Gt(pSABetageo)38Bss>/Mark2<Gt(pSABetageo)38Bss> PMID:10491259
- Mbd5 (methyl-CpG binding domain protein 5): Mbd5<tm1.2Gxu>/Mbd5<tm1.2Gxu> PMID:23077600
- Phf6 (PHD finger protein 6): Phf6<tm1.2Avo>/Y PMID:32994169
- Ptprs (protein tyrosine phosphatase receptor type S): Ptprs<tm1Mtr>/Ptprs<tm1Mtr> PMID:10080191
- Serp1 (stress-associated endoplasmic reticulum protein 1): Serp1<tm1Hori>/Serp1<tm1Hori> PMID:16705175
- Slc6a3 (solute carrier family 6 (neurotransmitter transporter, dopamine), member 3): Slc6a3<tm1Mca>/Slc6a3<tm1Mca> PMID:11320258

Further genes annotated to more specific terms (11):
- Disp1 (dispatched RND transporter family member 1)
- Ghr (growth hormone receptor)
- Ghrh (growth hormone releasing hormone)
- Hes1 (hes family bHLH transcription factor 1)
- Hsd17b3 (hydroxysteroid (17-beta) dehydrogenase 3)
- Ndst1 (N-deacetylase/N-sulfotransferase (heparan glucosaminyl) 1)
- Pitx2 (paired-like homeodomain transcription factor 2)
- Prop1 (paired like homeodomain factor 1)
- Sim1 (single-minded family bHLH transcription factor 1)
- Six6 (sine oculis-related homeobox 6)
- Zfp521 (zinc finger protein 521)
